Organism: Rattus norvegicus
Source: Rat Genome Database disease ontology annotations
Evidence codes: ISO sequence orthology

Genes annotated directly (1):
- Krt12 (keratin 12): ISO from OMIM; ISO from ClinVar PMID:25741868

Disease: Meesmann corneal dystrophy 1
A Messmann corneal dystrophy that is characterized by the presence of multitudinous microcysts within the anterior epithelium and that has material basis in heterozygous mutation in the KRT12 gene on chromosome 17q21.
Identifier: DOID:0080670
Synonyms: MECD1
Parent terms: is a autosomal dominant disease; is a Meesmann corneal dystrophy
